ABEXINOSTAT
Homo sapiens, DGIdb

Targets (11):
- HDAC3 (histone deacetylase 3): inhibitor; ChEMBL, GuideToPharmacology, TALC, TdgClinicalTrial
- HDAC7 (histone deacetylase 7): inhibitor; ChEMBL, TALC
- HDAC4 (histone deacetylase 4): inhibitor; ChEMBL, TALC
- HDAC6 (histone deacetylase 6): inhibitor; ChEMBL, TALC, TdgClinicalTrial
- HDAC5 (histone deacetylase 5): inhibitor; ChEMBL, TALC
- HDAC10 (histone deacetylase 10): inhibitor; ChEMBL, TALC, TdgClinicalTrial
- HDAC2 (histone deacetylase 2): inhibitor; CIViC, ChEMBL, TALC, TdgClinicalTrial
- HDAC8 (histone deacetylase 8): inhibitor; ChEMBL, TALC
- HDAC1 (histone deacetylase 1): inhibitor; ChEMBL, GuideToPharmacology, TALC, TdgClinicalTrial
- HDAC9 (histone deacetylase 9): inhibitor; ChEMBL, TALC, TTD
- HDAC11 (histone deacetylase 11): inhibitor; ChEMBL
